# GO0032642 regulation of chemokine production

Organism: Homo sapiens
Source: miEAA, miRWalk GO mature

microRNAs (20):
hsa-let-7a-5p hsa-let-7c-5p hsa-let-7d-5p hsa-let-7e-5p hsa-let-7f-5p hsa-miR-1-3p hsa-miR-124-3p hsa-miR-138-5p hsa-miR-148b-3p hsa-miR-151a-5p hsa-miR-181a-5p hsa-miR-182-5p hsa-miR-203a-3p hsa-miR-204-5p hsa-miR-28-5p hsa-miR-545-3p hsa-miR-630 hsa-miR-708-3p hsa-miR-9-5p hsa-miR-98-5p
